Organism: Homo sapiens
Source: GTRD 20.06 (part 1 of 6)
Method: at least one ChIP-seq meta-cluster of the factor in the promoter, -1000 to +100 bp from the transcription start site

Bound genes (16864):
ENSG00000244513, STAT6, MIR191, RPS18, ENSG00000228917, SUGCT, BID, STK40, ZNF215, ENSG00000231441, ASNS, CHSY1, FBXW7, TMA7B, SLC2A5, CSTPP1, CDC23, DDOST, ZFP30, NT5DC2, LOC101927040, NBPF11, APTX, HAGHL, ENSG00000230212,
LOH12CR2, FBXO48, NCAPD2, C14orf119, SQLE, ZFP28, LRRC59, LINC02733, UBE2R2, YIPF1, ZNF268, ZSCAN16, CYP2C18, AL451069.2, SNX29, AC090630.1, RPS21, ALG1, MRE11, PLIN2, PRKAR2A-AS1, UQCR11, THAP3, ADI1, SLC17A7,
ENSG00000236200, VPS16, LINC02506, SEPTIN7P13, SMTNL2, AP005271.1, PLEKHB2, SNORD55, CCT6B, SGO2, LRRC8C-DT, LRBA, P2RY11, RRAS2, ASCC3, UNKL, TMEM109, SCIN, VWA5A, COMMD5, TWSG1, TBC1D1, SGTA, ADAMTSL3, CHD9,
ENSG00000246877, CPEB4, RERG, ZDHHC14, INPP1, STAG1, LINC00658, PIWIL4, ENSG00000279713, TICAM1, VWA8, PRKCSH, PPIL3, RNU6-379P, SNHG31, FIBP, USH1G, SCARB2, ZNF112, NDUFA9, ENSG00000237265, MINDY4, GRB7, AL049874.3, CES2,
AGK-DT, DENND4B, PNP, LAS1L, MRPL43, PPT1, MBD1, MYOF, MAT1A, FAXDC2, DPY19L2P3, YIF1B, CXorf58, LIMS2, SCRN2, E4F1, MAP7, RNU6-172P, EFNA4-EFNA3, MBLAC2, ZNF891, RNU6-7, RCAN1, ENSG00000253225, FANCL,
WDR75, LOC646548, RRAS, CTBP1, MIR6072, ENSG00000254487, MLEC, AP001208.1, ADAM3A, GPSM3, RNU4-39P, ESCO1, PCID2, ENSG00000232912, ZNF580, ENSG00000233937, ZNF350, HR, ARSG, SPTLC1, NAE1, AL161756.1, SNORA9, EZH1, ENSG00000260213,
CHCHD2, AC103724.3, LRRC10B, FAM204CP, ENSG00000272647, ITPRIPL1, GNPAT, CCDC88B, COLQ, TM9SF4, VIPAS39, TTL, SMYD2, LOC100419716, SYNGR3, LYPLAL1-DT, SMURF1, FAM86DP, ZNF140, RAB18, SOS2, MTG1, POP7, ANP32B, CTNND1,
ENSG00000283393, TMEM198, SH3KBP1, ENSG00000271200, ADAM23, WDR7, CCNDBP1, BZW1-AS1, PPP2R1A, PELI3, ENSG00000228404, PEX5, ENSG00000236869, C4orf36, ENSG00000280367, DIPK1A, MRPL15, SCRN3, ENSG00000280357, DHX9, FAHD2B, LOC100133102, INO80E, JUND, NCF2,
P2RY2, PPP2R5C, NAA50P2, RPE, AL138831.1, IDE, DRC1, ENSG00000242242, TDG, SUMO3, ENSG00000275646, ZFAND2A, SESN1, LINC01623, ENSG00000283577, ENSG00000231888, LOC107985532, BRIX1, KLRG2, ATG4D, ENSG00000197912, CUEDC1, IGSF9B, ENSG00000254732, CD3E,
RPS8P9, QTMAN, CLCN7, EVPL, AC013565.3, BMPR1B, JMY, LOC124900517, ENSG00000227586, TMEM9, GOLT1B, PIGO, AL669970.2, CCDC186, SMO, ZNF600, NMRAL1, SFT2D2, VPS54, UBE2J1, BX284668.6, VPS28, RPP14, ORC2, TOP3B,
AL162231.2, ENSG00000239969, PRKCZ-DT, AP3M1, RNF25, GAPVD1, UBXN10-AS1, FBXO45, WWP1-AS1, ZNF300P1, E2F7, HMGCL, ALDH2, TMEM123-DT, NSMAF, CHD1L, ATP6V1G1, MIR3928, KIF13B, AC004000.1, ALDH6A1, SMYD5, ENSG00000269473, RBSN, STAMBPL1,
RTTN, PDE7A, COCH, YWHAG, TIE1, FBXL13, AC073052.2, TTC17, LOC100130612, AC093677.2, LDLRAD4, ENSG00000258748, CFAP65-AS1, C5orf24, DHX35, LINC02175, ETS2, ETFB, PCED1B, MYOM3, SNORD59A, SYS1, COPZ2, KRABD4, FLACC1,
IGF1R, ZC3H6, PINK1, EIF4G2, FOSB, ENSG00000264300, ZHX1-C8orf76, RAPGEF5, RARRES2, SMAD9, PPP4R3B, PIGH, ENSG00000255663, FGFR3, ZNF512, BEX3, ENSG00000281010, ADARB2-AS1, AC093512.1, RAPGEF3, BRME1, USP6NL, PRMT5-DT, SLC35A1, SMC6,
TMEM17, MAN1B1, GATA6-AS1, SLC45A4, CYP4F3, RWDD4, ENSG00000260680, PLXNB2, ENSG00000249149, MORC2, TET1, CTBS, ENSG00000259275, ZNF189, MIR615, AC010913.1, SLC7A1, MAK16, DBNDD1, MIR7-3HG, WDR5B, MIER3, TUBB6, TPRG1L, CFAP69,
LHFPL3-AS1, HAPSTR1, ENSG00000259558, TPM4, CAB39, LMO4, C11orf71, IRF3, ENSG00000282300, IGSF3, ENSG00000271138, EPC1, RPUSD2, AC008406.3, ENSG00000175779, SRSF5, ERN1, ZNF740, FBXO8, ZCCHC9, RPS27AP4, NEMP1, RNF113A, SUMO2, VPS9D1,
OPN3, FAM90A1, C19orf47, GLOD4, RNF225, AC084082.1, ATP2B1-AS1, LRIG3-DT, CDHR4, DZIP1, SLC35D1, EFNA1, CHP1, ENSG00000233028, TAF6, TSPAN3, ZNF252P, FHAD1, B3GAT1, PIGX, ENSG00000279491, ANKRD40CL, PRH1-PRR4, ENSG00000241353, NRXN2,
ARL10, XAB2, ENSG00000273340, NRDC, PAX1, AC010654.1, ENSG00000272994, R3HCC1, AP5B1, TSNAX, TXN2, AC126365.1, LRCH1, CTDSPL2, PSMB6, VSTM1, PSMB5, RSPO2, AP000347.2, AL133372.2, MPZL1, RBM38, MRPS12, FAM117B, ACAT2,
TRG-AS1, ISCA1, ENSG00000249673, ANXA2, PIGV, PKD2, ENSG00000237021, ENSG00000225264, CNBD2, RC3H1, AC083843.2, ENSG00000250082, ENSG00000248651, NUFIP2, KCNE3, S100A16, RPP21, KIF20A, ENSG00000253549, ISOC2, AC055720.1, WNT10B, STPG1, FASTKD3, WDR45B,
C20orf204, TIMM10, ZSWIM8, LPCAT2BP, PPP1R35, FLT3, METTL25, POLR2B, CD93, RFT1, IQCH, ENSG00000277511, RPA2, P2RX6, TIRAP-AS1, ZNF18, HCFC2, KCNG3, RNU6-662P, FLAD1, ENSG00000250061, ZNF419, PITX1, FYCO1, SLC35A4,
PHOSPHO2, ENSG00000228265, ENSG00000234406, CKMT2-AS1, AC064836.3, RFXANK, LRRC75B, CDCA8, AC007566.1, PIM3, AC009779.5, CYCSP23, MIR616, ENSG00000236352, IRAK3, WDR4, AP3B1, MIR4777, PIMREG, SEMA3B, AC004973.1, APLF, ACOX2, SLC16A1, ENSG00000251342,
ZNF26, MUC4, AL442128.2, PLTP, ACIN1, LINC01305, THEM5, AKIRIN1, ZDHHC3, PABPN1, CHCT1, PLOD1, RPSAP4, KNSTRN, KATNB1, OLIG1, CD163L1, FBN2, ENSG00000258417, FAR1, NAB2, NPTX2, ST8SIA6-AS1, KPNB1-DT, ACADM,
POLR2D, DEPDC5, ANKLE1, OTULIN, SNORA16A, GPR89P, ABCA9-AS1, CLCN2, CYB561D1, SRGAP3, GNB1, ENSG00000255145, TMEM50A, AC010980.1, ACVR2A, BRD4, MANEA-DT, MBTD1, CDYL2, RBM27, WDR44, SLC35G1, MGAT1, SANBR, LOC729732,
USP47, MIR5588, UGP2, TCP11L2, APIP, COQ10B, ENSG00000270024, CCNQ, SECISBP2, LOC107985222, ENSG00000228323, NFKBIA, AC008763.1, PNN, MRPL12, CPEB2, PTENP1, ENSG00000279164, CCDC178, RNU6-92P, TCP10L, AC231533.1, SLC4A1AP, ENSG00000255513, ENSG00000225194,
CDKN3, LRP6, NCAPG, AL354919.2, MIR3613, RALGPS2, SLC16A7, BTG1, MIR618, HIF1A, ENSG00000242444, FBLN5, PPME1, METTL14, LINC02930, LZIC, OR51B5, NPR3, ULBP1, GMCL1, ENSG00000180071, ATP5MF-PTCD1, ENSG00000259054, EFCAB11, DENND3,
ENSG00000108442, AQP11, PFKFB2, ESS2, RO60, YWHAQ, CYLD, NMT2, MIR4674, FGF14-IT1, NRARP, DHX8, PYGL, CFL1, ARMC3, C19orf53, PARD6A, THRB, ZNF346, ZNF496, ZMIZ1, AGBL5, ZNF627, SNORA84, PVT1,
MOXD1, ENSG00000220240, AP1M1, ZNF775, ZNF778, DEPDC1, LUC7L2, LCA5L, SMTN, CASZ1, CLCN4, ENSG00000226014, ANKRD42, ACVR2B, DTX3L, TSR3, AC110285.5, ENSG00000231095, VPS35, PPP6R3, AMIGO2, SNRPB2, PRPSAP1, KLLN, HECTD1,
ADPRM, CLK4, PPAT, NIF3L1, TUSC1, LETMD1, RPL13AP6, ATP1A1, CLCN6, LZTS3, AC008825.1, CTU1, LINC01819, MTREX, PSTPIP1, AC087277.2, MTMR3, RAB3D, AC108134.2, KLHL13, KYAT1, TRIO, NDUFAF7, GTF2H5, FEZF1,
ENSG00000259867, LINC03143, JMJD4, ENSG00000242088, AL033528.2, AC078802.1, TTLL1, ATPSCKMT, PPARA, OR4C3, GPX4, GNAI1, ADCY7, ENSG00000234695, RNVU1-14, MAP3K6, DHX30, PFN1, PRSS27, LINC02644, TKFC, ENSG00000259430, ENSG00000244723, PHF7, ENSG00000179082,
EIF2B3, POP1, SECTM1, KRTCAP2, CDIPT, ZYX, MAPK10-AS1, MBD3L1, PUF60, CDHR1, ENSG00000261130, TRIM37, ENSG00000220804, RNF44, KCNJ3, ATP5PF, FANK1, ASTN1, ENSG00000231931, LOC101927143, PCMTD2, CP, RMI2, CEP290, LMF1,
COPS6, MAPK9, HIGD2B, AATF, RELN, CRIPT, RNU7-1, ACYP1, AL359878.1, ENSG00000226386, ENSG00000279827, ENSG00000254275, MTMR10, ANTXR2, CCNYL1, TMEM44, SERPINB9, IRX3, ENSG00000218672, LOC101927511, SPATA16, DALRD3, TMEM37, STXBP6, DOCK4,
RAB37, ENSG00000233871, TVP23C-CDRT4, TRIM9, OXA1L, DNAJA4, RPS4XP16, TMEM72-AS1, CCDC8, ENSG00000240006, OXCT1, FAM20C, LINC03013, PGLS-DT, LZTS2, VMA12, AL589843.1, ADGRG4, RSL24D1, ZG16B, ENSG00000274798, TBPL1, NR3C1, ENSG00000269054, ZBTB49,
PAPOLA, DNAJB11, CTCFL, TLN1, MIR4521, ZFYVE1, ZNF606-AS1, CSDE1, TNS1, ASTL, GTF2E2, CLDN2, MFN2, AFF4-DT, ZNF79, AL117335.1, GLDN, CARD19, SDAD1P3, ABCD4, RGMB-AS1, LINC02872, SNRPA1, COG3, MTMR4,
CAMKMT, UPB1, ZNF276, SCARB1, NPBWR2, MCCC1, CIART, LINC02377, LINC02855, ZNF490, INPP5B, KRABD3, SNCB, LINC02739, AP001062.2, KLHL21, TECPR2, BRK1, ECSIT, GLT1D1, LOC124904732, ECD, ENSG00000260342, USP38-DT, ZDHHC4,
PARP4, EIF3D, LAMA5, ENSG00000267174, ADPGK, ADRB1, PAAF1, FZD5, ENSG00000223897, NKX3-1, ENSG00000254067, GRK3-AS1, MYO18A, CDR2L, KATNA1, GBGT1, ENSG00000279393, ENSG00000279203, LAMA3, WDR70, UBR5, TEX264, CHD3, MRPS30, GEM,
DAB2IP, RNA5S17, C17orf67, ZBTB34, CHRNA7, LBR, SPAST, USP21, NOP9, MIR3681, NR1D1, DCP1B, AC004895.1, ENSG00000171570, SNHG10, AC137590.2, SMIM43, DYNC1H1, ENSG00000257878, NBPF9, APAF1, RNU4ATAC, UBASH3B, RBM26, UQCC4,
KBTBD11-OT1, AL359397.1, ENSG00000227702, ZEB1, RNA5SP384, CEBPB-AS1, PRRT1B, APOLTP, FBXW5, SZRD1, LPP, NEUROD2, DRC4, AC087521.3, DBN1, ENSG00000227262, ZNF681, FBXO31, LOC100289091, RN7SL81P, CADM3, RABAC1, LOC100505774, FMN2, GPR107,
SELPLG, KMT5B, TRIM7, MUC12, ITGA4, NUSAP1, MIR378D2HG, ALDH1L2, CPTP, RAB31, HPS6, PIK3CD-AS2, PMS2, TMEM25, ENSG00000260521, PLPPR2, ZBTB11-AS1, ERCC6L2-AS1, AC090360.1, XYLB, C1QTNF4, E2F2, ENSG00000262583, EPS8, ENTPD3-AS1,
OLFML2B, ADAT2, SUN2, B4GALT7, CASKIN2, ENSG00000261793, ENSG00000232104, ATP6V1B1-AS1, AL645941.1, TMA7, IRAK2, NSUN6, NPHP3, CLVS1, ENSG00000223508, LOC124903590, RPS15AP37, ENSG00000224761, MOB3C, OPTN, ELF2, ENSG00000232970, EEF1E1, ENSG00000249085, ATG13,
PIP4P1, ADAMTSL4, FGFR1, SEC62, HEATR1, MAP3K8, MYNN, SMCR8, AC002470.1, SNORA7A, LOC105369147, MIR141, ENSG00000242041, STYXL1, ENSG00000231665, TET2, MTND1P3, YAP1-DT, TIMM29, ATP1B3, LOC124902280, BAX, AC005614.1, STMN1, ENSG00000272297,
LLGL1, NELFE, ENSG00000206120, ENSG00000260170, AKT1, BUB1, PRKAB1-AS1, KIDINS220, TACR2, SLK, ZBTB11, RIOK2, SNRNP200, SMIM7, NFKB1, HNRNPA0, GHDC, LINC01686, SEPTIN7P9, ZNF93, AC007637.1, AP003354.1, MAP3K19, ARG2, DTD1,
LLGL2, EHBP1L1, PRKAG2, DNAJC11, AC010487.3, TMEM231, GRIA2, ENSG00000227910, INPP4A, PSMA5, ARL13B, ENSG00000237753, LAMTOR4, RSPH1, TPGS1, TSTD1, DYNC1LI1, P2RX5, HOGA1, DMXL2, RIDA, DNAJC13, ENSG00000267475, C2CD5, ADRM1,
TBC1D14, SLC16A3, LRRC75A, HMOX2, GTF3C1, ATP2A1-AS1, PMS2P3, RASD1, TMEM109-DT, ARL4D, ENSG00000234350, EIF1B, USP16, PAK6-AS1, RYK, AC078846.1, AMMECR1L, TUBGCP2, PHC3, TESK1, DGKQ, NAA11, TMEM209, AC015802.4, APOBEC3D,
GAS7, TRIM45, NGEF, C3, SSBP1, ENSG00000225008, NFU1, TGFBR1, ZBED8, GOLGA8B, ESF1, TCP10L3, LDAF1, VAMP3, YJU2, LARS1, ANO9, LOC105376944, RPL32P27, FAM24B, DEDD2, AASS, LOC124904154, FOXRED2, AC103858.2,
TMEM268, PRSS23, INTS10, SREBF1, SPATA31D5P, GALNT11, ENSG00000250159, RETN, GOLGA3, ENSG00000224851, LRRD1, SOX21, EIF5, ATP6AP1, COX8A, RABL3, ENSG00000215146, ZNF212, CCNL1, ZNF34, EGR2, SCAMP1-AS1, ENSG00000182057, ICA1L, PNRC1-DT,
ENSG00000270234, PHYHD1, IMPA2, TICAM2, TEDC2-AS1, FRG1CP, NTMT1, NUDT14, FOXD1, RFC2, TPD52L2, LOC101929408, JAK1, IGHV1OR21-1, RNA5SP452, FRG1FP, ENSG00000254635, WNT2B, LINC01209, CS, ANKRD28, LINC00622, SLC25A35, RHPN2, ENSG00000205534,
USP45, TBXA2R, HDAC5, DRAP1, CTHRC1, LOC105274304, ATP5F1E, GTF2H3, TRIM3, NOP10, ARL1, ZNF597, MIER1, USB1, MAST2, MIR5696, AC005828.3, GFRA1, VPS13A, NUP42, PPP3R1, IKBIP, PRDM1, ENSG00000232380, SUSD5,
ZNF195, ENSG00000145979, PIAS2, RBIS, ZNF575, MRPS9-AS2, ERCC8, AIMP1, LINC01159, RNU6-1, CRYBB2P1, ZNF410, DAPK3, AP003419.2, ENSG00000226954, IWS1, AC024270.2, EHD1, HAUS2, ANKZF1, AMZ2P1, RNU6-117P, ENSG00000228288, ARGLU1, ACSM1,
ZNF592, AC022916.1, ARHGEF17, SSBP4, ZFAND3-DT, ENSG00000103472, RN7SL633P, MTA1, RPS2P13, GDF5, DANCR, NAV2-AS5, ENSG00000237259, RAPGEFL1, CFAP144, RPS26P48, MVP, EEF1B2P2, RAI1, CIRSR, ENSG00000259171, STAP2, DCK, H1-5, EIF2A,
MTUS2, CAV1, OXNAD1, NEPRO-AS1, AURKAIP1, CCNK, MCUB, ZNF334, ENSG00000238290, TBC1D15, ENSG00000149557, ENSG00000215482, MLX, CEP19, ENSG00000252139, CWC22, PHYKPL, HSPA2, CCS, IL6ST-DT, INTS6P1, PNKP, ENSG00000263063, LCK, ENSG00000267340,
TRIM59-IFT80, ENSG00000261459, USP4, DENND6A, TMEM191B, AKAP11, ENSG00000228262, ENSG00000280194, EDRF1-DT, FRG1BP, SNX15, FJX1, BLMH, YBX1P4, PNKD, LINC02498, ETV6, GTF3C2, EVL, KCNN2, PMP22, RN7SL329P, COX7A2, ITGAE, PIAS4,
PKNOX2-DT, FKBP15, NUDCD2, RPS5, HDAC4-AS1, CEP44, CIAO2B, SPN, VCP, NOP14, GRWD1, KDM2B, ENSG00000230118, ENSG00000213150, PXN-AS1, ATP5ME, PGR, TFAM, DLGAP4, AL138885.2, LENG8, CCNA2, RPS6KA1, KDM4B, KPNA6,
AC093620.1, MMUT, ENSG00000235008, SLC25A4, AC023790.2, H1-4, AC027682.6, FALEC, RAD51B, MIR4665, PTDSS2, CBLN3, ENSG00000149443, HERPUD2, SGPL1, PBOV1, ATP8B1-AS1, AIRIM, RABL2B, HBS1L, ZNF555, SETD1B, LYRM7, AC011468.5, MEAF6,
BCL9, LACTB2, AC018680.1, PTPRG, RSBN1, PRKX, IFT70A, LIPA, PPIF, RBFA, SDCBP, ACO1, MCIDAS, ENSG00000244560, UBE2D2, AC016257.1, CISD2, ZZEF1, ENSG00000269961, ENSG00000258657, MMP20, MRPS18A, STARD6, TRIQK, STMN3,
PRSS51, FGFBP3, SLC25A10, FRG1HP, ANKRD19P, FAM78A, PLEKHG6, LYL1, LINC00336, SNHG20, SNRPG, RFFL, RNU6-1244P, ENSG00000111780, ENSG00000237861, ENSG00000224505, ESPL1, PFKL, ICE1, ENSG00000269388, ENSG00000260081, UFM1, DOCK3, ZKSCAN2, ADGRD1,
TFCP2, ENSG00000240033, KIF21B, DEAF1, FAM193B, RHOBTB2-AS1, EVPLL, AC026191.1, PRDX1, CD2BP2, UBE2V1, FKRP, MOK, PIDD1, HADHB, SHLD3, AL391262.1, HNRNPUL1, SNORD43, ZCWPW1, CCN1, LOC442225, CREBL2, FHL1, PIP4P2,
ZNF37BP, MTND4P3, ENSG00000228327, FBXO11, COX18, CHAC2, CEP78, MIR1911, PRPH, AL031275.1, MST1, BAZ2B, AC079610.1, ENSG00000269755, RAC1, MRPL17, INTS5, PPDPF, CRAMP1, CYP3A7, ETNK2, DYNLT3, PDP2, EPDR1, DST,
CMTR2, OR7E121P, RAB11FIP2, ZNF184, AHSA2P, STK10, XPNPEP3, RPL23AP7, BUD13-DT, SPIRE2, HTATSF1, GAB3, AL118558.3, IL16, SLC12A9-AS1, ENSG00000254348, NEK10, FAM120C, WBP2NL, ANKRD36B, UQCRB-AS1, ENSG00000279097, SRI, DMAP1, ENSG00000269514,
TARS2, ENSG00000105889, LNX2, TUBGCP5, BABAM2, NEURL1B, MTERF4, SAMD4B, PRPF4, ENSG00000249881, ZFTA, ODAD2, QRICH1, GNAZ, ENSG00000227141, LOC124900476, SURF2, SF3B3, IRX5, SRSF1, RANGRF, PIGZ, ZNF20, UBL4A, UBE2F,
ZNF449, ENSG00000256646, TXNDC17, CDC42BPA, DHRS7, B3GNT8, AC015563.2, IQCC, NRSN2-AS1, OSBPL6, AP002770.1, PFDN2, VRK2, ENSG00000227398, NDUFC2-KCTD14, HOXC6, MAZ, FADS3, LINC02772, CRKL, SEC24B, FASN, LINC01140, FYTTD1, TUT4,
ENSG00000219039, MDN1, YPEL4, SLC41A3, VHL, NAPB, AUTS2, ALG1L9P, PITPNM2, PLEKHO1, GPR162, DENND5A, PIR, U47924.1, NECAP1, ENSG00000258900, ACD, MAD1L1, AL645608.8, RPS27P30, AKAP1-DT, AP000894.4, PRDM2, ENSG00000230500, MRPL22,
SNORD48, PPIL6, NAP1L1, TRAV4, QTRT1, MIR210HG, LIFR, IFT122, MRPS35, FAM91A1, CHST10, ERF, DDB1, GANC, ENSG00000265853, ENSG00000214815, SKA2, ENSG00000280303, RBM3, BTBD6, ENSG00000271119, PGM5, TMEM205, LINC01535, ENSG00000279865,
NT5DC3, PAIP2B, ENSG00000273249, IFNLR1, STK11, ATP1A1-AS1, DNM3, ZNF695, RPL37, LRPPRC, ENSG00000242703, NKAPP1, CABLES2, AQP1, HEXA-AS1, TMEM33, TTLL12, SBF1, RAMP2, LYRM1, NDUFA13, H2BC7, OR7E23P, PPCS, ENSG00000271888,
UCK1, ENSG00000280311, NOB1, NIT2, ENSG00000223745, CSK, ZNF675, ATG16L1, MINDY3, HNRNPH2, RPL23AP90, MFSD11, OLFM2, UNC79, GAN, SMIM26, ATP5PD, ENSG00000231304, ENSG00000279269, TIGD5, SP4, ENTPD5, RCSD1, LRRC52-AS1, ZNF653,
IGHMBP2, MIR3663, NR1I3, HSPA13, MAP2K5-DT, GTF2H1, MKRN3, PNRC2, DLX6, ENSG00000277524, LINC03008, TRPT1, MLF1-DT, ENSG00000258993, ENSG00000272752, AC110769.2, SGMS1, RGS5, VGF, DENND2C, MIS18A, APOBEC3C, CNOT7, DMBT1L1, PIP4K2A,
OSCP1, CYP2C23P, RSL1D1, ENSG00000242602, FERMT1, TNFRSF18, BEND3, CRYZL2P, ANKRD62, TMEM164, OR7E46P, FBXO43, SLC33A1, ITM2B, NQO2, FAM3D, DBNDD2, SDHAF2, PTK2B, GBA2, ENSG00000185031, HCG27, ENSG00000256630, TTC7A, GTF3A,
PANX1, RNU2-37P, LINC02381, PLEKHG3, OGFR, LINC02614, ZBTB8A, NAPRT, PTRHD1, RPL10P12, GTSE1-DT, GPD2, ISL2, SLC46A1, PART1, DPY19L3-DT, ENSG00000145075, PRIMA1, CDKN2B, EIF3H, PEX10, HSD3B7, RNU4ATAC4P, SLFN13, ENSG00000250913,
ZNF85, ENSG00000242073, AC079801.1, ENSG00000271290, GPR155, ENSG00000228055, MYSM1, AL021878.2, AC005486.1, LGI1, NHSL1, KPTN, MRFAP1L2, TLCD3B, TAS1R1, RPS12P12, ENSG00000272663, ENSG00000260156, PPIG, SDHD, GPR27, UCK2, THG1L, DAP-DT, NFKBID,
ABTB2, VIPR2, ARRDC3, RPS6, TMEM30A-DT, LOC100652758, AC004156.1, ATOSB, GCSAML, PPP1R15B, ZBTB26, AHDC1, CHD6, TRBV3-1, LINC01233, P4HTM, AL353708.3, GSR, TMEM198B, SMARCA4, SLAMF8, SH2D4B, AC126696.1, RAPGEF4, LINC00933,
TCTN1, QRSL1, PRXL2A, GNPTG, ENSG00000234008, GPR156, STEAP2-AS1, LOC102724434, DDIT4-AS1, EXOG, ARPIN-AP3S2, SNORA80D, DLGAP1, NDUFS7, ENSG00000258578, CCZ1P1, PDPR2P, ENSG00000232412, AUP1, EIF4EBP3, TSPAN4, MAP1LC3B, NUP62CL, TEX2, ADGRL1-AS1,
UTP3, MEX3B, SCAI, KBTBD11, MEGF8, ENSG00000231208, IL20RB, ENSG00000283590, AC026803.2, SPINT1, BET1L, RUSF1, UTP25, NFIC, XRN1, STK38L, TIGAR, SLBP, PTGDS, RPL23AP77, RRP15, AC015871.4, JMJD7-PLA2G4B, INMT-MINDY4, TMEM259,
LOC124900275, RFX2, EMP3, NUTM2B-AS1, NIFK-AS1, YES1, LOC100129456, ALKAL2, AC112907.1, CSNK2A2, ARHGAP29, MRRF, ENSG00000271853, GLIPR1L2, COPS8-DT, ZNF362, MYO9B, SETDB1, CYFIP1, LOC124900372, DUSP7, CNTN4, CHRM1-AS1, AP5Z1, GDF9,
SUGP1, RABGAP1L-DT, PHACTR1, MESD, PPIE, AC012485.1, AC243571.2, ENSG00000140650, HMGCS1P1, PYCR3, RIMS1, APMAP, UBXN2B, MRPL27, TRPM7, SFMBT1, RTKN, ZFP37, ENSG00000267395, SNORA63C, PTENP1-AS, ENSG00000225851, TDRD6-AS1, METTL16, RAI14,
AC126175.2, PHYH, PPP1R7, HOXA10-AS, FABP5, CIMIP6, GPANK1, ZNF76, ENSG00000280040, RNF32-DT, SLC66A1, NUDT16L2P, MAGI2, LOC105374655, ENSG00000268067, SUGT1, COPS7B, POLR1G, TMPO, PIK3C2B, SPSB4, ELAVL1, EDEM2, AP001437.1, HSPA12A,
RPL22, ZMIZ1-AS1, MOB3A, ZNF66, ENSG00000242687, KCTD11, CMTM3, PLEKHJ1, MGAT2, SLC48A1, HYAL3, ENSG00000259215, ENSG00000253869, ENSG00000229931, KRT80, LZTS1, TNC, C16orf95-DT, KRT36, POPDC1, CFAP99, SLC22A11, ENSG00000279183, PLD6, TMEM43,
CDKL2, CYB561, MED12L, MUC12-AS1, ANKHD1-EIF4EBP3, ATOX1, RPL32P30, NUBP2, MATK, RAB6A, SOCS3-DT, AC132872.2, EAF2, SLC10A7, ENSG00000267980, USP54, VMA21, EMC2, MROH8, AL022157.1, CTBP2, CARD8, PDGFC, PARPBP, PPIC,
CCDC162P, CWC27, MEA1, LIMCH1, ENSG00000275674, NAXE, RNF115, AFG3L2, FBXL20, TENT5C, ARHGEF33, CARF, ENSG00000256030, C1GALT1C1L, ZNF875, ENSG00000225407, REPS1, CETN3-AS1, AC134349.1, ERLEC1, MEIG1, LDLRAD3, SH3BP5L, NSMCE1, FAN1,
LOC100132172, AC097468.3, ARHGEF4, CAND1, XG, CSAD, LINC02018, EYS, LEPROT, MZT1, RIMS3, NDRG2, LIAS, RPS11, FAM114A1, B4GALT6, POLR1C, UBE2T, VANGL1, ZNF518A, DCUN1D3, ZFP62, MRPL49, RILPL2, LINC02610,
KCTD13, TIMM44, UNC119, SMG9, C10orf143, NBEAL1, FRY, EEF2, LOC100131496, ATF6-DT, AC009505.1, ZC3H14, ITGB1BP1, ALDH7A1, TMEM178B, ENSG00000273272, AC026458.2, IER3, ZNF223, CENPK, LHPP, RNF41, CDC25B, RPL36P8, EARS2,
SNUPN, OSBP, HBG1, SLC22A20P, KAT6A, CREBZF, TMEM220, INTS8, SEPTIN7P11, WNT4, ENSG00000255104, F5, ENSG00000269800, ENSG00000245662, ZFPM2, ATP13A4, MFF, THAP7-AS1, CTNNB1, LAMTOR5-AS1, ENSG00000257288, CKS2, GPLD1, LRRK2, YTHDC1,
CYB5B, ATP6V0B, PLEKHA4, VAC14, ENSG00000267121, MIDN, ARPC5L, LCOR, CSNK1A1, ENSG00000256966, PRDX4, TTBK1, PASK, AC145207.2, ACTR8, CYP21A2, RPL41P2, RNU6-71P, HHAT, PLEKHH1, ITGB1, GKAP1, TMLHE, ABRAXAS2, YAF2,
FLJ38576, ENSG00000237682, AL136164.1, MTCL1, ENSG00000144455, SNX25P1, SLC11A1, SEC13, PDE2A-AS1, KAT2B, WDR70P1, RNPEP, MRNIP, PDE8B, METTL22, ARID4A, GUSB, SNAP23, LRRK1, FANCD2OS, IL4R, ENO4, ENSG00000256128, QSOX1, WDR43,
RSPH3, LINC01038, ENSG00000267737, RNU6-951P, FBXO9, IGFBP6, ZNF516, CTH, PRKAR2A, FAM156A, PKHD1-AS1, GLRB, AC012150.1, FERMT3, ENSG00000267322, DNAJB6, ADAR, LOC105374796, FAM87B, SDCBP2, AC022509.4, NUMA1, GAPDHP62, CNTD1, FAM53A,
IVD, KCNG1, WASHC5, SLC1A1, CNPY2, KLF13, SNCA, TAX1BP1-AS1, ZNF257, PRPS2, AC092807.3, ZNF589, ZDHHC24, RXRB, AL358472.4, LYAR, ENSG00000280132, ENSG00000254454, MIR4259, SCIMP, CD99P1, ESRP1, HLA-V, UGT1A11P, ZNF470-DT,
ENSG00000267334, MAP4K1, RALGDS, SDF2L1, OTUD6B, AL138831.2, RAB21, ENTPD1-AS1, MAP2K6, RPAIN, NAA80, UHMK1, WASHC3, AC027097.2, ENSG00000234535, TENM2, ENSG00000235816, ADCY6, USP34, PCGF1, RNLS, ENSG00000213297, ARAP3, ENSG00000272172, KRTAP5-AS1,
CLSPN, KCNK4, GEMIN6, SPATC1L, ENSG00000213703, APBA3, IGKV2-4, TBC1D2, ACKR2, CKAP2L, ENSG00000215838, SGK2, AC138512.1, ENSG00000280148, ENSG00000280363, ENSG00000260992, RFC4, AC008735.2, AK5, ZC3H13, RNU6-415P, ENSG00000233716, RBM20, DNA2, ARHGEF3,
MESP2, GNAI3, ENSG00000164616, NCOA6, SLC22A16, AAK1, ENSG00000215369, ZDHHC1, ENSG00000152926, INTS3, SNORD3J, ENSG00000179277, DSTN, P2RX7, ENSG00000257802, TERF1P7, UNC93B1, SNX12, TEX261, ZDHHC12, DDHD2, SNX24, DPM1, HERC5, IL4I1,
SDCCAG8, RHPN1-AS1, MCUR1, LOX, ANKH, AC114271.1, NATD1, AC244502.3, SUGT1P4-STRA6LP, ENSG00000234352, NXPH4, TMEM120A, RAB35-AS1, CABYR, ZNF678, ALDH4A1, AHCTF1, AC073263.1, ENSG00000224616, ENSG00000280082, DAPK1, PRRT2, KDM6A, ENSG00000266256, PDGFA,
RPS17P10, DNAJB2, ZNF106, NADSYN1, PIN1-DT, HOXC9, ENSG00000224104, LAT, ENSG00000283619, AL450344.3, ACSL3, LOC105374901, MIR4488, HMSD, ORMDL1, ZNF704, COX10, CAP1P2, ZFP3-DT, ENSG00000253582, ENSG00000196096, YAP1, PPP1R13B, ENSG00000238132, APOO,
SH3BP5, LINC01011, MEN1, PDE11A, TTF1, CTSL, MICAL3, SERP2, PIGG, PQBP1, MNX1, AL031848.2, GLB1L, ARHGAP4, SUCLG2-DT, GNAI2, TENT5A, MED14, MIR4645, DPAGT1, POLR3F, SPOUT1, SLC9A2, AL691432.2, PROS1,
ARAP2-AS1, SLC25A37, SEPTIN7-DT, ENSG00000283321, AL160313.1, FAM86MP, SEC22B, ENSG00000269107, PLEKHA7, CALHM2, NMNAT3, RB1-DT, MCM7, JARID2, AL137060.3, CEROX1, ENSG00000265008, SNX30, PRADC1, ZNF200, LOC124903670, MATN2, ENSG00000263307, ARHGEF7, RTL8B,
FHOD1, PTPRN2, ZNF222, ASPHD2, AK6, ENSG00000258017, NUDT22, EPB41, CLDN14-AS1, ENSG00000259784, SCFD1, CLGN, RPS27AP8, TRAP1, AVIL, TSPAN13, JOSD1, ENKD1, KCTD15, LOC105370103, LINC01641, ZNF816, ZDHHC21, ARHGAP22, RBM24,
ENSG00000267261, ENSG00000259235, DNAH3, AC124045.1, RN7SL459P, DHRS12, FBXO38, DNAAF5, GDAP1, ENSG00000281311, STX16, POLE4P1, APRG1, PSTK, H2AJ, HIBADH, CDH22, SAP30, LINC02159, USP9X, TSPAN1, ENSG00000264545, PDZD11, ADAM10, ENSG00000249599,
GIT1, ENSG00000263917, SKOR1-AS1, NUP62, SMG5, OR2U1P, SERF2, HEATR6, CEP85, AC008906.1, ACVR2B-AS1, TXLNA, MCCC2, ALG5, HECW1, CD59, QRFP, TMEM131, AL020996.1, DNAJA2, PGLYRP3, MISO1, AC073314.1, KCNA3, PYROXD2,
LINC02824, TBC1D2B, CAAP1, AC016738.1, WRAP53, LOC101928796, KLHDC4, SAT1-DT, RPS7, DPP10, RAET1L, ERP29, CD55, AL445685.1, ENSG00000259709, UBR4, RN7SL431P, RPL23AP82, GALNTL6, THAP12, AP2M1, PA2G4, CERS5, HARS1, WDR90,
IDH3B, ENSG00000228986, ABCC8, PCDHGB3, AC090844.2, DCXR-DT, RXYLT1, RPL37A, ZNRD2, MIR3190, PTCD3, ENSG00000279605, ZNF790, WDR91, CDHR3, ENSG00000277583, TLE1, ETFDH, STAM2, SCRN1, ENSG00000233058, AGAP1, EGLN2, MYH9, TCTA,
AMOTL2, AC005229.4, KCNK4-CATSPERZ, C1orf56, C9orf72, CYB5R2, PSMB10, NFASC, TOR1AIP1, CARHSP1-DT, MBD5, VEZF1, MSI1, EEF1A1P23, GTSE1, RPL32P3, OTULIN-DT, H2AC17, RASGRF1-AS1, AC097641.2, SLC35B3, MBD3, PLXNC1, EMC3, MRPL32,
RPSAP64, ISY1, SCAMP2, AC104984.1, ENSG00000278218, ENSG00000197943, MBOAT7, CTSZ, RN7SKP175, ZNF75A, NUCLEOLIN, ENSG00000280399, AC007278.2, ACYP2, ENSG00000267676, SLC35E2B, LINC02259, ENSG00000257839, MAFG-AS1, PLEKHA1, PSD4, ZNF738, CILP2, TRPM4, BCOR,
DNAAF2, ENSG00000251605, LRSAM1, ZXDC, AP003419.3, RNF166, MRS2, ENSG00000228702, TPT1, KLHL22, ISL1, MIR595, NKX2-2, HSPA8, ENSG00000174840, ENSG00000237268, ADAM9, MAPKAPK3, ENSG00000234323, RPL26L1-AS1, CENPV, ACTR1B, MAP4, TTC12-DT, AL118522.1,
SLC39A10, CHURC1-FNTB, CASP2, SNX25, WARS2-AS1, RPL13P5, ENSG00000266969, TRAPPC6B, ELP5, EFHD2, STAG3L4, RNY3P11, ZNF181, LINC01414, MKKS, NEURL3, PURA, ENSG00000188002, TRAPPC3, NEMF, DRG2, NRDE2, SPAG1, ZDHHC8BP, ARFRP1,
ENSG00000251209, ENSG00000250391, LOC100422267, CD58, LSM3, MIR4457, ARMC5, ZNF74, ENSG00000279227, TMEM254, MSRB2, AC093249.2, IL17RA, TRIM16L, CRACDL, CHURC1, BECN1, ZNF273, ENSG00000273596, AC104389.5, NAA15, FUCA1, AP1G1, NEK6, RAP1GAP,
FXYD1, SPDYA, HOPX, AC109992.2, MCM3AP, GGNBP2, CLN8, ENSG00000271880, SPRED2, MIR454, PLXNA3, LINC00941, SAR1B, ZNF629, AL590235.1, UGT1A4, SBDSP1, CCL22, SCN4B, SFT2D3, PTGES3L-AARSD1, ITFG2, NUP107, ENSG00000231622, HYOU1,
FBXL17, TAB1, ENSG00000270876, DYNC2I2, ENSG00000260549, SEC61G-DT, LOC101927609, CTC1, SOX8, FAM89A, GDPD1, WDR41, NUP88, RALBP1, PKP1, EXOSC8P1, ESYT1, NDFIP2-AS1, TAF5L, ACSM6, SETD1A, MTHFD1, FBXL19, HRH1, STIM1-AS1,
ENSG00000260352, MRPL11, KCTD6, AC091736.1, TMEM200B, GID4, AKAP10, PRPF39-DT, ENSG00000260774, TTC36-AS1, AP003774.1, SEPTIN2, CD72, AL157888.1, ZBTB46, EPHA10, SRP19, TMEM47, EPCIP-AS1, AC092941.2, SSX2IP, NINJ1, ENSG00000187172, UPF3A, ENSG00000258658,
HECW2, ZNF565, MIR1269B, ATAD1, HES4, STOML2, DUS3L, PHRF1, ENSG00000282682, LOC646012, ENSG00000276210, ENSG00000237586, AL359979.1, ARSA, LOC105371129, POLR2L, HEATR5A, ESYT3, SLC4A8, RAB30, AP003068.3, PHF3, ASRGL1, RETSAT, FURIN,
FAM13C, ANXA4, LOC105372295, ENSG00000273189, CD300LG, RNF157, PIP4K2C, BBS1, CCDC126, RBM25, IRAK1, AC105020.6, CHKB-DT, TTC9-DT, MB, ENSG00000267463, FLG-AS1, OSBPL5, BYSL, LINC01770, MIR4487, CCDC15, TRAV1-2, UCHL5, NBEA,
FBXL3, RAD1, KLF4, SPTAN1, PRKCQ, HOMER3, CDC20, MCM3AP-AS1, ZNF701, PCSK1N, IDUA, NUP93-DT, ENSG00000255575, FBXO41, HSD52, MOGAT1, SIX5, TMEM267, FLYWCH1, AC114956.1, SLC39A12-AS1, TOP1MT, RSRC2, MPND, KCNH3,
PTPN13, EIF2S3, LINC02774, TDRD12, HSD17B11, GADD45A, FIGN, HSPA4L, SLC37A3, PTER, TTC22, BCAT1, ISYNA1, MIR933, ZYG11B, DCDC1, UQCRHP4, SLCO2B1, ENSG00000278922, EIF5B, COX15, SKI, ENSG00000258476, EPN3, KIF1A,
C12orf57, GJB5, PPP1R18, TOPBP1, LRFN3, ENSG00000232480, ENSG00000255018, TBX18, DLX1, FAR2, ZNF692-DT, CHCHD4, SEPTIN7P2, ENSG00000253893, DCAF16, HTR7P1, C19orf44, PSMD2, ZNF558, ENSG00000224093, ENSG00000260641, RNU6-642P, ANKRD42-DT, IFI27L1, ENSG00000229661,
HCFC1R1, PNPO, ABCB4, TLCD4, BICD2, MLF2, HBM, CHN1, ENSG00000280440, DLGAP4-AS1, GALM, RELA, MRTFB, HCG18, TARDBP, ABCC9, ENSG00000259229, ENSG00000282852, TESC, REXO4, MCRIP1, TMEM250, RBAKDN, P4HA2, MXRA7,
EXOSC5, ZFP90, LRRC49, STOX1, UBAC2, TNRC6B, PAIP2, DIAPH1, TMEM220-AS1, GPN2, ENSG00000188365, IFT74-AS1, NOP53, RTL6, AKTIP, TCEA2, ENSG00000261832, ENSG00000259347, PROSER3, MARCHF6, TFCP2L1, AC008734.2, ASAH2B, LINC01816, HK3,
ENSG00000265798, MIR378G, IFT88, RPS10, AL137244.1, KCTD5, PITRM1, ENSG00000234478, FERRY3, ANKRD18B, NEK2-DT, DCTD, AC133552.5, ENSG00000229831, WNK3, ENSG00000230682, ENSG00000255780, ACBD3, SECISBP2L, DLST, DCTN3, CPNE9, CAMSAP3, ENSG00000234922, BRWD1,
C2orf92, GNPNAT1, CPNE2, AFAP1, EIF4EBP1, SLC43A3, XPNPEP1, DHRS2, ZDHHC18, DTWD1, LXN, LRRN2, SLC20A1, SLC38A9, PRDM6-AS1, PSMD6-AS1, EXOC2, BEND6, ENSG00000197536, THAP10, LINC01278, PPM1N, LYST, KIF16B, C12orf75

Factor: ZFX (zinc finger protein X-linked)
